# myoblast migration involved in skeletal muscle regeneration

Organism: Xenopus tropicalis
Source: Gene Ontology annotations
Aspect: biological process
Evidence codes: IBA biological aspect of ancestor

The process in which a myoblast migrates along an entire fiber to the site of injury. A myoblast is a mononucleate cell type that, by fusion with other myoblasts, gives rise to the myotubes that eventually develop into skeletal muscle fibers.

Genes annotated directly (1):
- akirin1 (akirin 1): involved in, IBA

Identifier: GO:0014839
Parent terms: is a myoblast migration; part of skeletal muscle tissue regeneration
